Organism: Homo sapiens
Source: ChEA3 tissue library, breast
Content: genes co-expressed with the factor in samples of this tissue

Co-expressed genes (300):
RP11-507M3.1, PPIL6, GCM1, ALG14, GPLD1, ABC7-42418200C9.1, ZNF333, PGBD4, GRIA4, C10orf67, HMGN1P14, ZNF688, CNGB1, IL5RA, EMX2, ZNF66, POU2F3, CDKL1, CACNA1A, ELAVL3, RPS3AP46, AC008686.1, ZNF99, GPR35, FOXP2,
CELF5, SERAC1, ACTG1P19, OPRK1, AC068044.1, SYCP3, SLC3A1, AC091493.1, PCDHB1, MYO3B, LMO3, HTATSF1P1, FHIT, RP11-15B24.5, RP11-109F19.1, ACYP2, GBP1P1, DAW1, RP11-108F14.1, FAM76A, MRO, RP11-441G8.1, RPS2P45, NIFKP4, AC010086.5,
TSPY22P, SYT14, CTA-21C21.1, AC126407.1, CDY15P, MAS1, SLC25A48, AC017019.1, ZNF268, IGLJ5, DNAJB5P1, RP11-366N18.5, PCNX2, IGHVIII-67-3, SUZ12P1, TSPY12P, CTD-2369P2.10, RP11-490P13.2, RP4-655C5.7, USP9YP12, SULT1A1, MTND3P3, RP11-19P22.3, LGI1, TRBV22OR9-2,
OFD1P16Y, USP9YP18, SCLY, RP11-373F14.2, GU182353.5, SEC63P2, DLGAP5P1, RP11-160K17.1, CYCSP35, TSPY18P, TSPY19P, USP9YP8, AC087651.1, ZNF736P4Y, OR8I4P, CTC-550B14.10, RP11-932O9.3, ABC12-47043100G14.2, AC005042.1, AC006499.9, AC007742.3, AC008622.1, AC008641.1, AC010518.2, AC011380.1,
AC012363.1, AC016734.1, AC018902.1, AC022210.1, AC026449.1, AC055866.1, AC069499.1, AC073130.2, AC098784.1, AC104581.1, AC105009.1, AL135842.1, AL138751.1, AL158839.1, AL356135.1, AP001888.1, CDY17P, CH17-184J24.2, CH17-184J24.3, CH17-184J24.4, CH17-220P3.1, CH17-220P3.2, CH17-220P3.3, CR759815.1, CR847794.1,
GPM6BP1, GPM6BP2, GU182354.3, GU182358.3, HSFY6P, HSFY7P, HSFY8P, IGHD1-1, IGHD1-14, IGHD1-20, IGHD1-26, IGHD1-7, IGHD1OR15-1A, IGHD1OR15-1B, IGHD2-21, IGHD2-8, IGHD4-11, IGHD4-17, IGHD4-23, IGHD4-4, IGHD4OR15-4A, IGHD4OR15-4B, IGHD5-12, IGHD5-18, IGHD5-24,
IGHD5-5, IGHD5OR15-5A, IGHD5OR15-5B, IGHD6-13, IGHD6-19, IGHD6-25, IGHD6-6, IGHD7-27, IGHVII-15-1, IGHVIII-22-2, MICG, NMTRS-TGA3-1, OFD1P13Y, RAB9AP2, RAB9AP5, RP1-66C13.2, RP11-145M9.2, RP11-157B13.10, RP11-324E6.8, RP11-467N20.8, RP5-1174J21.1, RP6-166C19.18, RP6-166C19.23, ELOCP10, ELOCP11,
ELOCP15, ELOCP16, ELOCP26, ELOCP34, ELOCP4, ELOCP5, ELOCP8, TRBD1, TRDD1, TRDD2, TRDD3, TRIM60P10Y, TRIM60P9Y, TSPY16P, USP9YP17, USP9YP23, USP9YP24, WI2-1043J20.1, ZNF736P12Y, ZNF736P2Y, IGHVIII-5-1, RP11-147B8.3, GU182339.6, AC010518.3, RP11-395E19.5,
RP11-356K22.1, RP11-213L8.1, RP11-31A23.1, BPY2DP, TRIM72, AC063956.1, AC063956.2, RP11-32B5.4, RP11-1437A8.2, RP11-1O2.2, CTD-3216D2.4, USP9YP22, USP9YP30, AL162426.1, HPRT1P3, GU182339.12, GU182347.12, USP9YP6, RBMY2OP, CD3G, RP11-483E23.12, RP11-536P16.11, RP11-541G7.4, RP11-344N17.13, RP11-657G5.2,
RP6-166C19.12, RP6-166C19.13, RP6-166C19.15, RP6-166C19.19, RP6-166C19.21, ABHD1, RP11-317O24.3, EFR3B, RP11-23E10.5, HSFY5P, TSPY21P, CDY19P, RBMY2UP, RP1-37N7.7, USP9YP33, RP11-148O7.2, USP9YP20, FGF8, TRIM60P11Y, RP11-105L10.1, ZC2HC1C, AC006335.6, RP11-113I24.1, BCORP1, TRIM60P5Y,
AC009491.1, AL049872.1, MTCYBP6, RP11-822P1.1, BTG4P1, RP11-726G23.6, CELF4, IGHVIII-67-2, KRTAP9-10P, LLNLF-187D8.1, GU182343.5, USP9YP16, TSPY17P, ELOCP12, ELOCP6, RBMY2YP, GRM3, AL645922.1, CR753845.1, AC007322.3, IGHV1OR16-2, RP11-56L13.6, RP11-5K16.3, AC133104.2, RP11-43P5.1,
RP11-408E5.8, LL22NC03-23C6.15, AMER3, MTHFD2P1, PRYP2, AC087499.8, USP9YP9, AC083899.1, RCC2P2, RIPPLY3, TSPY7P, SCUBE1, RHD, CH17-223I5.10, AC010154.2, WI2-2221J1.1, ELOCP9, MTND1P12, PPM1N, DEFA7P, RP11-654C22.1, KLLN, XKRYP3, XKRYP6, RP11-651H2.1

Transcription factor: TBR1 (T-box brain transcription factor 1)
